microRNA set: negative regulation of plasminogen activation (GO:0010757)
Species: Mus musculus
Database: miEAA, GO Annotations indirect mature

microRNAs (42):
- mmu-miR-320-3p
- mmu-miR-384-5p
- mmu-miR-495-3p
- mmu-miR-467a-5p
- mmu-miR-1943-5p
- mmu-miR-466i-3p
- mmu-miR-30a-5p
- mmu-miR-543-3p
- mmu-miR-1251-5p
- mmu-miR-292a-3p
- mmu-miR-30b-5p
- mmu-miR-466m-3p
- mmu-miR-290a-3p
- mmu-miR-599
- mmu-miR-1192
- mmu-let-7e-5p
- mmu-miR-224-5p
- mmu-miR-410-3p
- mmu-miR-344d-3p
- mmu-miR-298-5p
- mmu-miR-344e-3p
- mmu-miR-875-3p
- mmu-miR-362-3p
- mmu-miR-9-5p
- mmu-miR-3470b
- mmu-miR-329-3p
- mmu-miR-759
- mmu-miR-881-3p
- mmu-miR-340-5p
- mmu-miR-30e-5p
- mmu-miR-125b-2-3p
- mmu-let-7b-5p
- mmu-miR-30d-5p
- mmu-miR-105
- mmu-miR-1894-3p
- mmu-miR-344f-3p
- mmu-miR-466o-3p
- mmu-miR-30c-5p
- mmu-miR-1927
- mmu-miR-466f-3p
- mmu-miR-362-5p
- mmu-miR-1970
